Organism: Homo sapiens
Source: Human Phenotype Ontology gene annotations

Genes with this phenotype in their diseases (1):
- FLNB (filamin B): Atelosteogenesis type III (ORPHA:56305, frequent); atelosteogenesis type I (OMIM:108720)

Phenotype: Distal tapering femur
Identifier: HP:0006408
Synonyms: Tapering of outermost end of thighbone
Parent terms: is a Abnormal femur morphology
